Compound: Geranylgeranyl pyrophosphate
Species: Homo sapiens
Database: DSigDB
Evidence: Therapeutic Target Database

Inhibitor (4):
FNTB, FDPS, FNTA, NPY4R2
